Organism: Homo sapiens
Source: Gene Ontology annotations
Aspect: molecular function
Evidence codes: EXP inferred from experiment; IEA electronic annotation

Genes annotated directly (3):
- MICAL1: enables, EXP PMID:29343822; IEA
- MICAL2: enables, EXP PMID:24440334; EXP PMID:29343822; EXP PMID:34106209; IEA
- MICAL3: enables, IEA

GO term: F-actin monooxygenase activity
Catalysis of the reaction: L-methionyl-[F-actin] + NADPH + O2 + H+ = L-methionyl-(R)-S-oxide-[F-actin] + NADP+ + H2O.
Identifier: GO:0120501
Parent terms: is a oxidoreductase activity, acting on paired donors, with incorporation or reduction of molecular oxygen, NAD(P)H as one donor, and incorporation of one atom of oxygen
